# GTF2I (general transcription factor IIi)

Organism: Homo sapiens
Source: ChEA3 tissue library, other lower GI
Content: genes co-expressed with the factor in samples of this tissue

Co-expressed genes (300):
ADNP, NUP160, MSH6, TASOR2, NUP205, WDR11, ELP1, ZC3H11A, ZMYM4, NUP133, XRCC5, HECTD1, TRIM44, LRP6, CEP192, DYRK1A, EIF4B, EIF4G2, DHX9, ZNF638, CDK13, UBR5, SCAF8, ICE1, TRAPPC11,
ZFP62, KIDINS220, SETD2, RAPGEF2, TRIP12, TOPBP1, PDS5A, SF3B1, SPAG9, RYK, RBM12, PCF11, NR2C2, SP1, MATR3, TPR, UHRF2, NCBP1, SP3, RBM5, CSDE1, YEATS2, COPB2, TPP2, USP34,
SPG11, ECPAS, MED23, ZNF45, MAP3K1, CLTC, ANKRD17, ZFYVE9, FAN1, CAND1, USP24, AQR, ASH1L, DHX15, POGK, HEATR5B, SEPTIN2, POLR2B, NF1, TARBP1, POGZ, OSBPL9, TNKS, MRTFB, ATF7IP,
RASA1, HIPK1, XPO4, TP53BP1, CLASP2, SMAD4, ZNF12, KDM1A, PPP6R3, GPRASP1, YLPM1, RGPD6, PGM3, DICER1, DOP1A, UBR3, RALGAPB, UBE3A, PEX1, RELCH, TAF1, ZZZ3, ARIH1, OGT, FOXJ3,
RAB11FIP1P1, STAG1, MIA3, PCM1, ZBTB5, ZMYM2, RAB3GAP2, FBXW11, ANAPC1, RABEP1, ZNF207, MBOAT1, TOP2B, NSD1, ARID2, ARFGEF1, CUL3, PKP4, ALS2, ZNF75D, MON2, UBE4A, NNT, DLG1, ATP2C1,
POLA1, PRR14L, ZNF318, MED13, LATS1, MARCHF6, VWA8, NUP98, RANBP2, GPATCH2L, DMTF1, FBXO38, PDE7A, WAPL, ARHGEF9, AMER1, SOS1, EYA3, MAP2K4, NPEPPS, RIC1, NHLRC2, ATR, EPG5, TET2,
TTC3, HSPA8, LRPPRC, MDN1, RPRD1A, PIK3R4, SMARCA2, ZNF736, PRKDC, DIP2B, KLHL12, MEX3C, NKTR, UBR1, VPS54, KIAA0232, WDR48, CKAP5, MLLT10, GNAI3, NCOA2, ADGRA3, DENND11, PIK3C3, ZNF211,
KNTC1, BMPR1A, KDM3A, OPA1, CEP95, AVL9, TMEM131, ZSCAN26, ATF2, MGA, BLTP1, ZNF594, BIVM-ERCC5, RNF169, WDR7, AHCTF1, ZMYND11, FMNL2, QSER1, DDX17, MCMBP, MAP3K7, TSC1, RCOR1, SPIN1,
SMG1, NCKAP1, GSPT1, PSME4, PDE8A, WAC, TCF20, SEC24B, CDC23, KDM3B, COPB1, MAPK1, RALGAPA1, PUM2, IPO5, SECISBP2, DNAJC13, RLIM, AP1G1, PHKB, EPC2, ZNF623, ZNF33B, COPG2, MCM9,
ZBTB37, ARHGEF12, ERCC6, YTHDC2, COG3, ACACA, PAXBP1, ATG2B, TENT2, PPIP5K2, BRAF, RHOBTB1, ATM, PTPRG, PCNX4, ATE1, RTTN, ZNF780B, KBTBD2, PPP4R3A, NSD3, RABGAP1, BRWD1, RBM12B, RAD21,
CH17-64J14.4, ZNF462, RLF, BICRAL, ZNF776, SNX13, FOCAD, SMCHD1, DOCK1, ZNF740, AC024560.3, PARP6, MIB1, KANSL1L, REPS1, HSP90AB1, NUP50, ZFX, EPB41L5, POLR1B, IPO8, CNOT1, BRWD3, B4GALNT2, SETD5,
CANX, FAM149B1, PUS7L, JAK1, HACE1, AGO4, ITPRID2, USP33, RC3H2, HP1BP3, INPP5F, KLHDC10, FBXW2, SETX, ZBTB44, ZNF81, GPSM2, ZNF841, ANKRD10, MKLN1, KDM6A, NUP107, FNTA, GTF3C4, ZNF28
